microRNA set: oncostatin-M receptor complex (GO:0005900)
Species: Rattus norvegicus
Database: miEAA, GO Annotations indirect mature

microRNAs (1):
- rno-miR-17-5p
